# Dominant hypophosphatemia with nephrolithiasis or osteoporosis

Organism: Homo sapiens
Source: Orphanet rare diseases and associated genes

A rare, genetic renal tubular disease characterized by phosphate loss in the proximal tubule, leading to hypercalciuria and recurrent urolithiasis and/or osteoporosis.

Associated genes (2):
- NHERF1 (NHERF family PDZ scaffold protein 1): disease-causing germline mutation(s), PMID:18784102
- SLC34A1 (solute carrier family 34 member 1): disease-causing germline mutation(s), PMID:12324554

Identifier: ORPHA:244305
Parent terms: is a Hypophosphatemic rickets; is a Rare disorder potentially indicated for kidney transplant
